# miR-208-3p

Organism: Homo sapiens
Source: TargetScan Human 7.2
Method: predicted from conserved seed matches in 3' UTRs; 8mer sites are usually the strongest, then 7mer-m8 and 7mer-A1

Predicted targets whose best site is 7mer-a1 (198):
MEIS1 PRKAR1A SRCIN1 H3-3B ANKRD40 GABRA1 CNTNAP5 MED7 PTPN4 BNC2 C6orf120 FOXG1 FZD4 SLC41A1 H2AZ1 DERL2 APC CCDC71L SHISA6 KDM7A RAB5C GLYR1 COLQ FNIP1 WDR41
SCN2B ELAVL4 UBE2V2 SECISBP2L PURB C1D ZIC3 SYAP1 VCPIP1 GPBP1 GATA4 TBC1D22B PTPRG CDH2 LRP6 KLF7 SOX4 EML4 VKORC1L1 PPP6C SOS2 EYA4 FAM168B RIMS1 ARID2
IRX5 DCAF12 SOX6 HP1BP3 TRIM13 HOXD10 HIC2 TACC1 CDC27 AHCYL1 NRIP1 EPHA3 ARID5B TRIM67 KPNA3 SPNS2 MAP3K2 YBX1 SRPK2 TLE4 EIF4A2 HOXD9 RNF115 TGFBR1 CELSR1
DDX3X IL1RAPL1 RAB11FIP4 SIX1 ANKS1B PPP3CB GJA9 FNDC3A LCOR CELF2 CDKN1A EIF5 RYBP BHLHE41 ZDHHC2 CHSY3 HNRNPC MTMR3 KCNN3 ZEB2 DYRK2 KCTD16 RAB21 CISD2 CDC6
RAB3C REEP1 EFNB1 MYCBP EIF3J PACS2 FAXC STC1 COL4A3 XKR4 SHCBP1 KIF5B TSPAN12 ARGLU1 PDCD4 TSHZ2 SOX5 DDX3Y EPHA5 VAV3 CDCA4 PTBP2 LRRTM1 TCF12 CLYBL
BTG1 PIP5K1C INSIG1 SNX2 ASB7 RNF114 PCDH7 EIF4E3 FBXO42 SLC45A4 MICOS10 FEM1C MYH10 ENAH FKBP5 NRARP GXYLT1 E2F3 INO80 NAV2 RNF145 PDE10A EEA1 RNF152 PPM1D
POGZ ABI1 MAPK6 UBN2 ATRN OSBPL1A ZSWIM6 SLC24A2 PTAR1 SATB1 SCRN1 SNRK ATAD1 LRRC8A FAM110B NOCT EBF1 CFL2 ELAVL2 LIN28B SH3BP5 CDK14 FZD8 MTX3 LRCH2
USP24 FOXP2 RANBP9 HNRNPA2B1 EIF4G2 PTPDC1 RFX7 INSR AGO3 CREBZF RBMS3 TESK2 SCN4A PHLDA2 THRA KLHL15 HOOK3 DGCR8 TMBIM6 NOVA1 MMP16 ANKRD13C BCL11B

Predicted targets whose best site is 7mer-m8 (4):
HDAC4, QKI, SP3, SP9

Predicted targets whose best site is 8mer (9):
- NLK (nemo like kinase)
- USP47 (ubiquitin specific peptidase 47)
- ZNF516 (zinc finger protein 516)
- MED13 (mediator complex subunit 13)
- MTF2 (metal response element binding transcription factor 2)
- CNKSR2 (connector enhancer of kinase suppressor of Ras 2)
- ETS1 (ETS proto-oncogene 1, transcription factor)
- CSNK2A2 (casein kinase 2 alpha 2)
- CHD9 (chromodomain helicase DNA binding protein 9)
